Gene set: GOMF_LONG_CHAIN_FATTY_ACYL_COA_DEHYDROGENASE_ACTIVITY
Species: Homo sapiens
Database: MSigDB 2026.2.Hs, GO molecular function
Description: long-chain fatty acyl-CoA dehydrogenase activity
Exact source: GO:0004466

Members (5):
ACAD11, ACAD9, ACADL, ACADM, ACADVL
